Compound: Ajmalicine
Species: Homo sapiens
Database: DSigDB
Evidence: ChEMBL activity

Targets (5):
- CYP2C9 (cytochrome P450 family 2 subfamily C member 9): AC50 10000.0 nM; Potency 10000.0 nM
- KDM4E (lysine demethylase 4E): Potency 12589.3 nM
- CYP2D6 (cytochrome P450 family 2 subfamily D member 6 (gene/pseudogene)): AC50 2.0 nM; AC50 7.94 nM; Potency 2.0 nM; Potency 7.9 nM
- CYP1A2 (cytochrome P450 family 1 subfamily A member 2): AC50 7943.28 nM; AC50 3981.07 nM
- CYP3A4 (cytochrome P450 family 3 subfamily A member 4): AC50 10000.0 nM; Potency 10000.0 nM
